microRNA set: TJP2
Species: Homo sapiens
Database: miEAA, NPInter mature

microRNAs (21):
- hsa-miR-122-3p
- hsa-miR-1226-3p
- hsa-miR-1233-3p
- hsa-miR-148b-3p
- hsa-miR-17-3p
- hsa-miR-188-3p
- hsa-miR-193a-3p
- hsa-miR-193b-3p
- hsa-miR-194-5p
- hsa-miR-3130-3p
- hsa-miR-3187-3p
- hsa-miR-4255
- hsa-miR-4277
- hsa-miR-4288
- hsa-miR-432-3p
- hsa-miR-449b-3p
- hsa-miR-507
- hsa-miR-509-3-5p
- hsa-miR-509-3p
- hsa-miR-557
- hsa-miR-802
